Factor: ESR1 (estrogen receptor 1) (part 11 of 19)
Species: Homo sapiens
Database: GTRD 20.06
Method: at least one ChIP-seq meta-cluster of the factor in the promoter, -1000 to +100 bp from the transcription start site

Bound genes, continued:
MIR3928 ENSG00000258563 TLX3 SPMIP4 ABCD2 AC093459.1 CDCA3 AC099542.1 DTX1 ENSG00000258732 TRAV7 AC034238.3 AC106028.2 ENSG00000228958 IL12RB2 TRGV2 SLC46A2 SWSAP1 SNORD116-6 PHF1 NIFKP6 DSCAM-IT1 LOC100505782 COPS4 ENSG00000254680
TRPM2 AF129408.1 AP000350.5 RNU6-1261P GLRA3 DMP1 YAP1P3 SELPLG TMEM98 TMEM175 ENSG00000244559 LOC124900462 TUBD1 LOC100133029 MYL6B ENSG00000234304 AC107220.1 AC007218.1 XIST SLC22A2 H2AC8 ENSG00000232135 RN7SL23P ENSG00000224677 ENSG00000258774
ENSG00000230185 MIR4539 ENSG00000226773 ELL2P3 ZNF250 UGT2B11-AS1 AL606970.1 ABCD1P2 ADPRHL1 PAX8 FCRL6 AP005328.1 AC068790.5 ENSG00000176183 AC090505.2 ENSG00000240974 ENSG00000243674 ENSG00000232090 ENSG00000261054 NDRG4 MIR875 LRP11 GRK4 IQSEC3P3 IMPDH1
SNORA56 KCNJ5-AS1 ANKRD42 TMEM255B ENSG00000277598 NLRP6 RPL26P3 ZFYVE9 MIR548AM RNU6-249P LOC124900442 ENSG00000258656 RNA5SP362 OR5BQ1P EIF4B LTB MRGPRX8P TRDMT1 OR6U2P TRIM61 ENSG00000280355 MAGEE1 MTATP8P1 ENSG00000257848 ENSG00000256987
DEFB125 BRINP2 ENSG00000254985 SCML2 MYO1F ENSG00000242444 ENSG00000270575 ENSG00000272104 ENSG00000236124 AL445471.2 LAG3 DKFZP434A062 RPL36A-HNRNPH2 OR5H3P WDR7 AC114284.1 C1orf56 BEST2 TMEM237 ENSG00000233438 R3HDM1 RGS21 COQ8A COX6CP7 ENSG00000223546
ENSG00000261356 ENSG00000233396 TMEM225 MAPK3 PSMC6P2 ENSG00000279146 RNU6-993P H4C12 SIAH2 NR2F2-AS1 DMWD RNA5SP359 ENSG00000254104 Z95624.1 AL355922.4 PNLIPRP3 ZNF664 LOC107985122 ADAM28 AL360013.2 ENSG00000248705 SLC35D1 IGF2BP3 ENSG00000217272 AKR7A3
LOC391713 ENSG00000279464 AC009720.1 SNORA12 TMEM238L LINC02436 MAPK7 AC078795.2 ATP13A1 ENSG00000271888 ENSG00000234323 SLAMF7 AC090987.1 VWDE ENSG00000227882 TRBJ1-5 NPBWR1 LINC01194 RPS12P25 LOC101928372 ENSG00000274378 ABCG5 RNU6-268P TRIM60 ENSG00000279901
LINC01649 ENSG00000280272 AC022893.2 AC027682.5 SNORA5B ENSG00000224570 RRP36 HAPSTR1 MROH3P AC004771.3 LCE3A MIR1206 ENSG00000224728 ENSG00000176343 HSP90AB5P SLC35E1 RN7SL391P ENSG00000275406 SNORD12 AL050338.1 RPS12P7 Z99916.1 AL365181.1 ENSG00000279964 ENSG00000278482
SDAD1P3 LOC112268410 ENSG00000280116 ENSG00000261461 DEFB1 UGT1A4 ENSG00000280295 ARHGAP1 ENSG00000242686 ENSG00000273784 RPS15AP36 BBC3 MIR4422HG SNORD115-39 LINC01290 PPP1R3A ALDOC MAGI2 RAD52 AC243654.1 DOCK11 KLRC2 ENSG00000249579 AC012615.4 MSS51
GOLGA8A ITPK1 RN7SL601P ZIC5 RNU6-800P RBM42 TRIP11 AC093496.1 ENSG00000233190 AC131235.3 KANK4 ENSG00000254479 AC245519.1 ENSG00000228543 LINC03007 AL158071.5 PPP1R12B GLRX3P1 FGGY RHEBL1 AC107068.1 AL132821.1 AC239800.2 AC008662.1 QRSL1P3
TMEM170A RNU6-767P LINC01012 LOC100128052 AC135166.1 GALK2 IDI1 SPAAR ENSG00000228247 CUPIN1P UBTFL6 SNORD115-24 ENSG00000258645 EIF2S3B GEMIN2 VPS33A ENSG00000279605 MAOA TMEM114 MTCO1P18 RNU2-3P OR5M1 RNU4-77P ADRB2 IQSEC3-AS3
MIR380 AC099343.2 HSD17B7P2 ZRANB1 RNF111 ENSG00000276868 PRR14 AP001266.1 HSD17B2 VDAC1 LINC01095 OR2A5 ENSG00000232487 AC025162.1 ENSG00000227123 LOC124901582 ARL2-SNX15 SDHAF2 ENSG00000268473 ENSG00000181097 CHD5 ENSG00000227543 ENSG00000270695 LOC105370921 ZNF583
RPL17P50 ENSG00000215034 ENSG00000241286 ENSG00000241889 AC093157.2 CHST14 ZNF92 ENSG00000249545 CTXND2 RNU6-337P DHFR SLC39A5 FTH1P2 AL356481.3 ENSG00000271749 AGGF1 AC015911.9 RNU6-883P ATOSB RNU6-471P ENSG00000258706 SETMAR ASF1B ENSG00000281523 ENSG00000213046
RN7SL612P AC130710.1 ENSG00000260350 ENSG00000270753 AC124069.1 MIR23B MAPK14 MIR4730 RPL6P23 ENSG00000233847 RPL23AP36 ENSG00000228791 AC117834.1 ENSG00000267778 ENSG00000224808 AC108449.2 ENSG00000260342 RN7SL121P DYNLT3 RNU6-1197P MATK LOC101927825 SNORD12B RPS6P16 MTCO2P2
ENSG00000283219 CCT7P1 DENND3 TM9SF4 TENM1 SPPL2B BNIP3P1 LOC102467226 ENSG00000241026 HLA-H AL135818.1 SLC30A1 GRK2 ARHGEF9 VPS4B RN7SKP106 ENSG00000262420 UBA1 AC069307.1 PSG5 ENSG00000260382 LIX1 RNU6-542P GCLC RAP1GAP2
ARTN VEGFA ENSG00000278655 CD300LF LOC124900312 AC022535.1 RN7SL176P RPL13AP5 AC073525.1 ENSG00000279930 AC108002.1 CR392039.4 ENSG00000279330 ENSG00000279933 CD7 GEMIN5 ENSG00000213331 RNU6-942P RNU5A-2P ENSG00000245059 GCN1 ENSG00000271894 ENSG00000257114 ENSG00000276470 RNU6-26P
ENSG00000226565 PIPSL FAM90A10P HIBADH RPL36AP47 ENSG00000202249 LINC01331 GAS2L1 ENSG00000226781 COQ9 ENSG00000203706 LMTK1 ENSG00000278862 TOMM22P6 ENSG00000267751 ENSG00000269667 ENSG00000204434 RHPN2 RPL13 ENSG00000276003 FRA10AC1 KIF1A ENSG00000259425 RNU1-58P ENSG00000250654
ITIH5 MIR137HG LOC105377438 MIR518A1 TRBV12-2 ENSG00000249692 AC121247.1 GARS1 ASB14 AC073487.1 VSX1 HBZP1 C9orf153 AL050403.2 TMEM167B-DT RPL31P59 LOC105373100 AL136460.1 SKP1 OPRD1 CNOT10 ENSG00000236731 GLYATL1-AS1 NKIRAS2 CAPZA1
ENSG00000267630 AL669970.2 RNU2-31P C11orf24 ENSG00000255299 NDUFB4P8 ENSG00000255892 IL31 GTF3C4 ENSG00000250538 PXDC1 KCNC3 MIR4668 RNU6-1062P RRP7A RPL6P7 RPL21P32 MORN4 ENSG00000228532 CXCL17 RNU6-1198P ENSG00000259098 LENEP AC079178.1 ENSG00000240246
ENSG00000237072 RNPC3 ENSG00000279900 ENSG00000271369 AC090049.1 NEK4 ENSG00000271462 ENSG00000275131 GUSBP12 LYZL2 TBX22 MTCYBP3 AC007687.1 KIAA2012-AS1 MIR1302-1 RPL23AP74 MIR938 ENSG00000272994 ANKRD34C ENSG00000280225 AL807757.2 AC013565.3 MINK1 GPC1-AS1 CECR3
ENSG00000283618 IGHJ5 ENSG00000266913 ENSG00000267199 LRIF1 AC020743.3 ENSG00000256986 ENSG00000257379 RN7SL475P LINC00200 PDXP-DT AC018761.4 ENSG00000229749 ENSG00000224071 PIGV ENSG00000216721 AL450990.1 TTLL8 AC011473.1 ENSG00000103832 AC074286.1 CPS1-IT1 FSTL5 DDX39B CNBP
ENSG00000229717 RNA5SP167 TRAV38-1 RPL29P2 LOC102723701 AC084855.1 AC021818.1 IL4I1 TEX2 RPL23AP16 GRTP1-AS1 CFAP47 RNASEH2B ENSG00000228804 RPL21 AC092132.1 CBX4 MIR519D SPIRE2 CDPF1 LOC100419458 LINC02209 NR1I2 AC019183.1 RNU6-243P
ENSG00000275480 LOC100887072 CAMLG AC027045.2 DEFA3 SOD1P3 SLC16A14 EFCAB3 FBXO15 ANKRD18EP ENSG00000226419 ATP5F1D HINT2 RNA5SP89 LINC01726 RALBP1 MMUT LOC100128093 TRAF3IP3 ENSG00000278448 ENSG00000257835 ENSG00000227497 SLC52A2 ENSG00000217769 MCHR1
PLAC1 AL391335.1 RNU6-1213P ZNF83 TMEM120A THUMPD2 TOX ENSG00000254376 PCK2 SNORD116-24 ZNF777 ENSG00000281721 AARSD1 PALS1 AC120024.1 NCDN RNU7-60P RNU6-819P LRRC38 ENSG00000223812 ESPL1 UBE2V2P1 ZSCAN26 ENSG00000279490 FCMR
LRRC69 JAML PCDHA1 LINC02458 AC114956.1 TAAR5 ENSG00000278894 ENSG00000213400 OR4X7P BST1 MGAT4B C1orf159 SERPINE1 KLHL3 ECE2 TBX5-AS1 PDE5A ENSG00000253382 BAG1 CARD18 ENSG00000249210 RNA5SP224 AC012464.2 LOC101928401 RNF5
ZNF571 ENSG00000237804 ENSG00000267712 RNA5SP466 HSD3B7 JUND AC020922.4 AC015722.2 ADPRS D2HGDH FAUP3 SLC27A2 NEUROG2-AS1 IFNG ENSG00000279366 ENSG00000260526 ENSG00000224277 ENSG00000270111 AC022523.1 RNA5SP353 G6PC2 ENSG00000264289 AC013391.3 SLC39A12-AS1 RNU6-699P
RN7SL37P CR2 AC018553.2 BISPR ABCD3 ZNF141 AC090630.1 ENSG00000255283 AC018752.1 METTL14-DT NAGK LOC124900183 RBM15B UBALD2 DAND5 RNU6-416P LOC101928053 EXOSC2 RN7SKP10 ENSG00000226520 PIERCE2 DUSP7 PNP RN7SL518P LINC03235
TTPA ENSG00000237193 ENSG00000257364 TUSC1 LRRFIP2 MATN1 RN7SL152P FILIP1 MIR196A2 HEY2 CRYBG1 CCDC163 ENSG00000214111 AC145423.3 FAM30A RNA5SP406 ENSG00000112541 KIF1C SLC38A6 LINC02506 OR14A2 LINC01332 SEC24A GAPDHP55 ENSG00000283179
CISTR ENSG00000274827 DDX28 ENSG00000245662 AC026950.2 RNU6-833P ENSG00000258404 AC006511.4 AC007552.2 RN7SKP6 COL9A2 OR4A49P PNPLA2 RPL34P22 ACOT13 AHNAK CUZD1 LINC02804 TMEM41A CCDC137 ENSG00000263846 AP001432.1 MIR4423 AL590822.1 LINC01494
ENSG00000224806 ENSG00000260037 ENSG00000236086 ENSG00000229546 PPP2R2B-IT1 ENSG00000258677 MTCO1P5 RNU6-745P SNORD116-25 LINC00619 PRSS23 CLIC4 HDGFL1 RPL22P16 LINC01953 PAF1 LETMD1 ENSG00000280092 FHOD3 AC024361.1 ENSG00000244538 YAF2 ENSG00000272297 ENSG00000180172 TOP3A
MESDP1 RGS1 LOC101929106 ZNF157 MIR5088 PPM1K-DT ENSG00000237782 NKX2-3 KIR3DP1 MIR1260B CD74 C5orf63 LOC107984784 ARHGDIB RNU7-67P ZBTB1 LOC124900557 TRAV25 KXD1 MBNL1 ENSG00000225661 SYK LINC03042 LINC00964 TEX48
AL161457.1 MIR196A1 RACK1P1 TTC32 SNORA31 ENSG00000257327 RNU1-153P LOC100419092 AC087289.5 EBF4 LINC02710 SLC35F2 AC124312.3 FAM163A ENSG00000269800 AC133539.1 AP001198.2 ENSG00000228347 GLB1L FGD2 MUC5B ZNF785 ENSG00000267532 ENSG00000263934 AL512274.1
LOC105374041 IQCE MIR365BHG CTSZ ENSG00000240513 FTX GRM7-AS1 ATP1B2 LINC02189 ENSG00000280776 SPATS1 AL117190.2 MYO9A OR5W1P ENSG00000225940 ENSG00000235494 AC132803.1 ENSG00000275234 CERS6 TREML1 RLBP1 ZNF273 CCDC157 CDC16 IGSF23
RN7SL124P ENSG00000267153 AC040963.1 SH3TC1 ENSG00000213144 RNY3P13 PGBDF SKP2 HILPDA-AS1 KLHL41 CFTRP2 ENSG00000259258 AC103409.1 EPHA1-AS1 ENSG00000218180 MIR6738 ENSG00000271857 ARID4B MOB2 AC016252.1 AC002563.1 AP001208.1 AC025048.1 AC073864.1 KNG1
PIGK FAM120A PRDM12 SDHA KANSL1-AS1 RPL5P9 POLA2 ARF6 AC009229.2 AL033528.2 ADIPOQ-AS1 LINC01431 ENSG00000279423 LOC105379342 RPS15AP17 ENSG00000258527 MTND5P6 OR2B2 AP002812.3 MTATP6P27 DNAJC1 TINF2 MMP20-AS1 RNU6-1092P ENSG00000233868
ENSG00000159216 ENSG00000276563 ENSG00000280325 AC025871.2 ENSG00000265402 ENSG00000144785 ZNF227 LOC730098 ENSG00000237530 MRPL49P1 CPEB3 SNORD116-2 ZNF189 POU2AF1 ENSG00000272617 TMEM215 ENSG00000277705 ENSG00000233541 RNA5SP26 COX4I1P2 ENSG00000258870 ZNF79 ENSG00000275915 MIR4271 AC021188.1
LOC124907913 AL513190.1 ENSG00000273860 TOP3B AC018755.1 RNU6-135P MIR486-2 AC005544.1 TEX261 SLC68A2P HTR3B RPL7AP64 OR2H4P AHR BBS1 LOC124903100 ENSG00000235201 THBS3-AS1 ENSG00000267332 ENSG00000170919 RPL22P13 ENSG00000230929 AC010486.2 NAMPTP3 ENSG00000261868
ENSG00000248394 PDK3 ENSG00000223867 ENSG00000236549 CYP2AB1P AL008638.1 ENSG00000282718 PNN AC008763.1 RNU4-71P MAML1 AHSP ENSG00000241661 AC074327.1 CDHR1 C13orf46 PITRM1-AS1 RN7SL368P AL133499.1 ATP4A ENSG00000226396 COX5B RN7SKP263 TSPAN17 CD22
RN7SL16P AC123912.1 GTF2IP15 DIP2A-IT1 GIMAP6 AC104793.1 LINC01007 ENSG00000281855 ENSG00000236136 PRR20G HELZ SNORD115-23 AC092966.1 ENSG00000226954 EHBP1L1 RPL14P6 GPR63 AL023581.1 ENSG00000226670 SNORA80D AC005920.3 TMEM212 LINC00266-1 AC006449.6 CDC42SE2
AC115622.1 AC020663.2 ENSG00000237987 EVA1C AC004160.2 RN7SL452P ENSG00000279127 AL135999.3 TAF5LP1 ENSG00000258816 PPIC RTN4 ENSG00000271343 MIR6083 AC083841.3 ENSG00000258956 MIR595 LINC00207 STPG2-AS1 CABP5 LINC02498 PIF1 GSDME ENSG00000274977 SPPL2C
RN7SL459P TNFRSF18 ENSG00000226034 SNORA27 ST8SIA3 AL731575.1 ZNF138 AC008750.5 LINC02165 ENSG00000267512 ENSG00000271758 RNU6-482P EQTN ADGRG5 AP005120.1 AC078789.1 ENSG00000215905 ENSG00000177738 RNF185 ENSG00000273265 RN7SL78P ATP5PF PPP1CB ENSG00000270434 UBL5P1
SCNN1B THSD1 GAPDHP58 FAM171A2 ENSG00000258086 RHOQ LOC101928446 PHACTR2-AS1 LINC02483 ENSG00000272446 MOGS AC105206.1 C19orf47 KLC4 ENSG00000267654 KIF5B ENSG00000167459 LOC100420096 PCP4 ENSG00000256969 UBA3 ENSG00000225475 EXOC3 AC080038.2 EFNA2
RTF2 ENSG00000242119 PPP6R2 TRAPPC3L SPRR2G IGHVIII-5-1 CCL21 ENSG00000251485 RAD50 ENSG00000265758 AC232271.1 EEF1A1P28 STT3A UBE2DNL MTND1P15 AC024651.2 SPINK1 LINC01121 TIMM9 SATB2 ZNF624 SUSD2 MTND5P30 ENSG00000251569 XAGE5
RNU5A-7P AP3S1 SERPINA10 RAET1G AC019118.1 MROH9 PHKA1-AS1 LOC124901827 ENSG00000269533 G0S2 RPL12P23 AC125494.2 OGFR AC026691.1 ELOA-AS1 ENSG00000270837 DYNAP ENSG00000251619 LINC02003 UGDH-AS1 BHLHE23 RN7SL714P NFKBIA RTP4 ENSG00000259786
HDLBP TTLL1 CRYM LRP11-AS1 SMPD2 SSTR5-AS1 RN7SKP126 IAH1 RBM3 AC026470.2 ENSG00000227257 VEZT ENSG00000233058 LOC124901524 HMGN1P31 OXCT2P1 ENSG00000234391 HNRNPCP8 AC008443.3 LOC124904963 IGHJ4 GRIK1-AS3 SOCS1 TMEM31 MIR4670
AZGP1 TPBGL RNU6-294P ENSG00000270750 SAMD7 CITED1 ALDH1L1-AS2 DIAPH3 TBL1X ITGA4 RFC2 JTB CPTP ENSG00000259020 MT-TA ENSG00000237276 GORAB-AS1 LOC100420066 NEFL ECPAS ENSG00000249406 ADRB1 GRB2 ENSG00000178734 MTRES1
ANKDD1B TRAJ34 IGLV2-23 ENSG00000228807 ENSG00000281781 NELL2 ENSG00000280439 LARP1BP2 GAPDHP47 AC010761.3 AC135012.1 HNRNPA3P10 RTL10 DENND1A ENSG00000279863 BLOC1S5 RPL5 BBS7-DT AC026369.2 SLC30A6 MUL1 TSSK2 CAP1 AL121970.1 ENSG00000250147
HCST KIRREL3-AS3 MPZL1 KLHDC10 RN7SL774P TMEM9B EFCAB7 SNORA78 E2F1 MAPRE3 MKLN1 HMGB1P49 CCP110 ENSG00000243744 ZNF473CR RN7SKP226 F5 LINC01484 LINC02947 LOC400347 RNU6-878P AC010745.4 ENSG00000228903 PRELID1P7 ENSG00000251974
LOC105375826 RNU6-347P SNORD28 RNU6-768P ENSG00000248180 ENSG00000249352 AL138966.2 CTB-30L5.1 AL391988.1 SMPX AC025287.2 SLC26A10P ENSG00000261319 POU2F1 ENSG00000272762 RAB31 ZBTB8B AL133216.1 LRRC24 ENSG00000234771 ENSG00000249986 TRPV5 AGAP4 ELOVL1 ENSG00000231381
AC011726.3 WWC1 RN7SKP283 RN7SKP80 AC005586.2 ENSG00000235522 AL355834.1 ENSG00000231345 AC010834.1 AC019254.1 CCDC158 AC005753.1 ASAH1 PDGFB LOC100420981 ZNF597 ENSG00000259950 ENSG00000230939 RNU6-1104P MTCYBP17 MYOG ENSG00000261793 KCNJ2-AS1 AL161896.1 HABP2
ENSG00000264958 RNU6-478P PDGFA PYDC2 ADIG BOLA3-DT PTPRC-AS1 LINC02343 PATL1 IGLV7-46 ENSG00000260159 SNORA8 TARBP2 GSTT4 DNAAF3 UPRT INTS4 TP53TG1 DTHD1 ATP5MJ ARHGAP11A AC024884.2 OVGP1 LOC100420089 DDX56
ENSG00000267827 AC004870.4 NEU3 ENSG00000225205 SMN2 RNU6-579P FAM25G G2E3P1 AC104170.2 ENSG00000251735 POLR2L IL17D ENSG00000266955 XKR9 OR10K1 VSTM2B-DT DEDD AC148477.4 RNU6-21P RNU2-36P RNA5SP144 SMAP2 RPS27AP6 LOC100129589 TAS2R10
KCTD4 ENSG00000225681 RALBP1P1 RNU6-583P Z69733.1 EFNB2 MECR GAMTP2 LINC01163 RNU6-452P LAP3 OR7E122P CATSPERT MED15P9 FOXRED2 TUBAP12 EEF1A1P31 RPL5P19 GTF2IP9 AC008878.4 MED28P6 ENSG00000176007 AP003096.1 MAPK1 PHB1P14
SPATA41 ENSG00000119812 NRCAM ENSG00000203435 MIR4644 RPL22P19 AL121906.1 SCRT2 ENSG00000257622 NAGA NKX1-1 REN AL023803.3 TRIM22 SNORA40B TRPM8 ENSG00000212572 ENSG00000254673 AP005210.1 AC125421.1 ENSG00000213045 ATP6V1C2 EPHA8 PPP2CB ASIC3
EEF1A1P24 MEPCE NOVA2 AC093916.1 FBXO24 AC087481.3 RPS4Y1P1 ENSG00000221081 SLC16A3 SLC1A2 CCDC13-AS1 MATN2 AC021683.1 ENSG00000259221 ENSG00000258224 LRP4-AS1 ENSG00000226570 AC077690.1 STXBP1 SNAI3 ENSG00000267725 MIR548AH LOC124906142 WNT16 ZNF684
ENSG00000236500 AC018730.1 NGEF AC119403.1 RPL21P129 AC004080.2 CDT1 ENSG00000223393 LINC02538 ENSG00000251061 SNORD27 SNORD62A MYO1E NUP43 AC005005.3 AF127936.1 HLTF RNA5SP510 MAP3K7CL AL023581.2 ZNF469 ZNF808 RPL15P9 MIR6817 IRF2-DT
MEIS1-AS2 TXNRD2 AL031848.2 ENSG00000248909 ENSG00000236080 ENSG00000273536 NDFIP1 ENSG00000254547 ENSG00000235084 PSMC1 ENSG00000279379 CSN1S2AP TMA7B NCOA1 ARL6IP1 CANX MAP4K3-DT ENSG00000236017 SLC9B2 ERAP1 MRE11 EPG5 EML2-AS1 LNPK SNORD110
ENSG00000274225 MRPS7P1 MIR376A2 AC114808.2 CCDC57 RN7SL200P AC004832.4 CSGALNACT2 AC010207.1 ENSG00000227838 MIR7160 ENSG00000230140 NDUFB1 LINC01177 ENSG00000267048 MCF2L ENSG00000229165 RNASE7 AL121917.2 RPL18A CFAP77 PRKAR1B RPL21P57 Vault-3 AC022730.3
LRRC3 FLJ40194 AC018731.1 NCOA5LP ENSG00000260661 DLEU1-AS1 ENSG00000254363 ENSG00000267099 LINC02877 ENSG00000224366 ZNF746 ENSG00000243193 CCDC148-AS1 LINC02401 ENSG00000229090 RNU6-914P AC016722.1 AC090948.1 RNA5SP107 RN7SL862P CXCL5 MAG LINC01317 CYB5A ENSG00000279019
ENSG00000253605 DCN ZNF585A AL033384.1 SPR ASS1P2 TXNDC11 MIR4314 RFPL4AP4 ZFP28 ENSG00000224936 RNU6-565P RNA5SP124 ENSG00000277563 OR6A2 ENSG00000271466 ENO3 NTSR1 NOB1 NOC2L SLC12A7 ZNF518A ENSG00000258304 PPIAP41 RNA5SP486
ENSG00000257991 PPP1R12C FBXW11P1 APOA4 MIR3126 NT5C3A SERTM2 KCTD10 OR6B2 ENSG00000219575 ENSG00000248807 RNU6-813P ENSG00000249330 LIX1L-AS1 ENSG00000255226 UBE2V2P4 AC009522.1 ENSG00000262961 RNU6-1237P LATS2 AC147651.3 ERCC6L2-AS1 NBPF17P SVIP ANP32A
ENSG00000200966 BRD9 AC099681.2 MRPL55 ATP4B ZNF668 UNC119 ENSG00000220725 RPS7P5 MACROD2 ENSG00000237522 AC005225.2 DPEP3 ENSG00000241103 RAB15 FAM66C MIR5692A2 AP001453.2 BMP2KL MEFV MFSD2B ENDOG LINC01733 CHRM5 RNU6-19P
AC012186.2 AC011462.2 GNGT2 ENSG00000231169 ENSG00000237264 MTND6P20 RPS2P1 MIR103A2 ENSG00000267652 MIR6851 LOC112268475 CSNK1A1P1 ENSG00000223470 ENSG00000276087 RN7SL606P HNRNPA1P70 ATP6V1F ITGB7 SLC22A12 ENSG00000267360 RNY3P1 ENSG00000257404 FOXP3 ARFIP1 MIR186
AC109462.1 IMP3P1 SH2D4B ENSG00000281159 FTLP16 ENSG00000283586 NDUFAF8 ENSG00000282728 ENSG00000258101 AC011491.3 DPYSL4 MATR3 PPP1R36 PDP2 ABCD1 SLC25A39P2 BRI3BPP1 AL357518.1 STYXL1 RPS20P31 ENSG00000251822 ENSG00000276140 LINC01404 AC009061.1 AC135279.4
ENSG00000279815 RNU6-1180P AC009276.1 LINC01456 ENSG00000213189 RNU6-99P RN7SL798P AFAP1-AS1 ENSG00000201510 DNM1 ARPC2 USP35 STUM ENSG00000252410 ENSG00000204352 CDKN2AIP LINC02042 SNURF MIR3925 ISL1-DT LINC00690 TRAJ24 CNBD2 ADD3 RNU6-640P
MIR5191 RNU6-900P AMER2 MIR4425 KRT18P20 ENSG00000283403 IGHD4-17 ENSG00000226838 RPL21P67 ORMDL2 LOC105373418 UBC RNU6-702P AL157871.2 LOC100420211 CANT1 DENND2A AGBL4-AS1 AC103855.3 LOC124906350 CCDC88C-DT OTOP2 BCL2L12 RTP2 BPTF
VN1R46P ENSG00000273623 HSF5 LINC02673 ENSG00000273541 LINC00442 ENSG00000233551 PLRG1 AC009511.1 AC027808.2 AL589990.1 ENSG00000249057 AL445193.2 CDKN2D TMEFF1 SDC2 RARA-AS1 RIDA MIR670 KRT223P RNU6-1307P ENSG00000258996 IL1B SENCR PUM3
RN7SL869P SUPT3H LIFR CLMP ENSG00000228687 MCHR2-AS1 TMEM160 RPL26P33 EXOC8 AC012073.1 ENSG00000239280 ENSG00000279631 KRTAP4-3 ENSG00000258971 AC008741.1 RAB43 AC092590.1 RPE65 TOMM20L LOC100507384 ENSG00000214853 DBF4B TMED1 TRAPPC2LP1 MICU1
PEX19 ENSG00000267648 PIK3CB ALB AC022367.1 ENSG00000278875 RNF141 RPL7AP19 ENSG00000271219 OR9S24P AC104463.1 NBPF15 AC022784.6 ENSG00000270680 ENSG00000251229 ENSG00000261574 SYCE3 ENSG00000280431 ATXN7L3P1 SPOP RNA5SP41 MIRLET7C VN1R107P ENSG00000258886 ZBTB20-AS5
ADCY10 LMTK3 MTND1P19 ENSG00000240562 RNU6-227P GPC2 SDC4 CIRBP ENSG00000279283 NSUN4 AKR1C2 SCTR-AS1 HEIH RTN3 FUT1 TSPAN11 RPSAP16 ERCC6 LPAR6 MIR647 IGF1R ENSG00000230104 NANOGP3 ENSG00000213411 ENSG00000278866
STN1 LOC105376654 AC084291.1 SALL4P3 SCYL1 ANTXR2 MIR191 AC018495.1 PPT1 ENSG00000257921 AMOT PPP1R14A RNU6-786P ENSG00000223612 EFCAB12 ENSG00000274004 RPS3AP46 GLYATL2 EIF2AK3-DT UQCC4 YIPF3 SYF2P2 ATP6V1G2 WNT10A ENSG00000236258
LOC283038 PAQR3 ENSG00000237580 NEK5 CDK6 BBS9 NBR1 LOC100287808 ENSG00000271318 MRPL21 AC005609.2 ENSG00000280453 LCT-AS1 AC126773.6 MXD4 ENSG00000254320 AC022007.1 ENSG00000233318 SRP72P2 LRRC37A7P ENSG00000270488 RPL7AP14 ENSG00000232091 ENSG00000258352 AC015849.2
FAM186A SEC14L5 ZNF14 ENSG00000283529 ENSG00000250409 MIR4772 ENSG00000223843 CNTNAP2 SYT2 ANKRD36C ZNF354B DGUOK-AS1 ENSG00000258552 RNA5SP281 LINC01467 OR5M10 ENSG00000249916 RN7SL783P AVPR2 AL662791.1 ENSG00000248290 MSMP DARS2 ENSG00000232630 DCDC1
AC009088.2 ENSG00000269181 CTNNA3 AL133163.2 MLXIP ENSG00000277907 ENSG00000267480 VENTX ENSG00000249834 RNU6-775P PHB1P9 WHAMM NUP37 ENSG00000270896 RNU6-991P LECT2 CFH ENSG00000234169 DOCK3 SRP14 RAPGEF1 SNX24 PLAAT2 ENSG00000267389 IQSEC1
ADAMTS19 KARS1P1 PRXL2AP1 KCTD12 ENSG00000258048 RPL15P1 ENSG00000249270 FHL1 ENSG00000279551 ZNF16 ZNF804A RN7SL434P HSPA4L AC023813.4 FUT5 RAB35 KRT18P22 BRDT CUL7 ENSG00000272381 CYP4A27P RNU6-84P TBCA MIR607 ECT2
ENSG00000236352 HPDL EIF2S3P1 ENSG00000251593 ZNF8-DT MIR5680 EMC8 ENSG00000267653 H2BC17 ENSG00000258959 ANO6 ENSG00000199831 RN7SKP194 LINC00458 ENSG00000283367 HYPK RNU6-921P ENSG00000278041 ENSG00000242573 SLC67A1 GGACT PANO1 DAOA SULT1E1 ENSG00000236827
ENSG00000231655 RNU6-1231P SPACDR TGFB2-OT1 RPL39L RAB39A FOXM1 CFHR3 XPO1 Z82244.2 SNX5 ENSG00000213604 AC092535.4 CCDC183 ENSG00000235297 CFAP126 HMBOX1 MUC21 C10orf113 ENSG00000258128 AL807757.1 RN7SKP196 AC127894.1 LINC00463 ENSG00000225513
USP3 SNORA16A SMYD1 ENSG00000267191 AL157944.1 PTPN20 ENSG00000278337 IGHVII-51-2 ENSG00000225066 ISM1 TRAV14DV4 LPGAT1-AS1 ENSG00000279655 N4BP2L2 AC009396.1 RAB42 MIR6854 FAT2 RPL7AP9 PLPPR5 ENSG00000229629 ENSG00000275146 ENSG00000227370 NDUFS6 ENSG00000274121
ENSG00000225253 MRTFA-AS1 ENSG00000253299 RNU6-402P ENSG00000261730 AC006947.1 KTN1 MYO6 MYO1A ENSG00000196096 IGHV3-37 TLR8 FOXC1 NAPEPLD YIF1A TRH AC010487.3 ENSG00000279218 ENSG00000261442 AC105339.3 IGF2 ACTRT1 UBE2L5 ENSG00000228231 ENSG00000259707
MAP2K2 ENSG00000227236 ENSG00000260764 SCAT1 EIF3KP1 AL031779.1 AC110767.1 AC113347.4 AC024060.1 ENSG00000278928 LOC124900410 KRTAP4-6 KIF2A WEE1 ENSG00000244196 ESYT3 HNRNPA1P29 AC004918.1 SDK1 CHCT1 RN7SL569P RNA5-8SP7 ENSG00000249189 RPL21P100 TMEM45B
AC018359.1 AC004069.1 AC007878.1 RNA5SP232 ENSG00000227790 NOL4 MIR219A1 ENSG00000256282 RPL7AP42 HIVEP1 ENSG00000174408 TRIM15 INTS13 MIR6499 SNRPCP8 NELL1 LOC124902337 ENSG00000233829 RPL13P7 OR4D1 RN7SL424P NUDT21 ENSG00000248702 ENSG00000213110 LOC100129422
ZNF775 ENSG00000271365 OR10AA1P OR10R1P ENSG00000236380 RPS2P38 NAA15 CFAP65-AS1 SHOC1 PIGF LRCH3 QPCT CLASP2 AF240627.1 RAB27A ANKRD46 BCAT2 ENSG00000200488 AC091932.1 AL121809.2 AL158211.2 FOXD3-AS1 IFNA16 ENSG00000283321 SYPL1
ENSG00000227254 DIAPH2 LINC01844 ZBTB20-AS3 AC116337.3 IGHEP2 ENSG00000256925 FOXO4 TRAV8-1 ENSG00000201533 EPC1 SMAD1-AS1 ENSG00000283580 TKTL2 GJB2 LINC01016 SLC5A4-AS1 ENSG00000280319 OR4C14P ENSG00000234174 ENSG00000271810 AL121655.1 RPL35AP29 XRRA1 MLANA
AC044798.2 RNA5SP158 ZNF549 HBS1L NRTN AC005828.5 TRAV4 AL442125.2 ENSG00000212371 RNU6-65P PP12613 ENSG00000242683 PRR23C IFNA21 ENSG00000281227 LINC00466 IQCF1 ENSG00000267292 STAT4 TRIM75 BX255923.1 DPEP2 ENSG00000249226 ENSG00000232497 AL021707.4
AC025174.1 LINC01337 LINC02758 NDUFB1P2 C14orf132 AC138761.4 RPL7AP27 SNORD45C CHCHD6 RASL12 ITPR3 MIR6860 RNU4-24P RNU2-53P ARSB PRMT9 HEPH AC117473.1 AP003419.3 FMC1-LUC7L2 AL109811.1 ENSG00000262990 TMPRSS13 AC009560.1 MPPE1P2
ENSG00000261811 ENSG00000264920 LOC124904972 ENSG00000272714 YME1L1 NUDT12 ENSG00000260420 PNPO LINC01179 LOC124900324 MTMR3 CICP28 AL138767.3 ENSG00000224367 LOC105374780 KIAA1549L TH2LCRR NCR1 AC090970.2 RNU6-830P ENSG00000244371 LOC101929297 ENSG00000262248 ENSG00000250195 LINC00385
GPHB5 NOSTRIN ADCY10P1 ENSG00000248867 AC090618.1 RN7SL819P ENSG00000234233 MICA SNORA80C MIR3128 TK1 AC016737.1 LOC100506929 AF279873.3 PFKL AC023595.1 MTND6P7 ENSG00000232668 RN7SKP151 ENSG00000230119 ENSG00000248236 ARFGAP3 RGCC ENSG00000226400 HIGD1C
SHQ1 MIR3914-1 ENSG00000253893 ENSG00000267765 ENSG00000213976 ENSG00000250472 MYO3B-AS1 AC005256.1 MECP2 ENSG00000261606 LOC646828 ENSG00000269388 ENSG00000270764 BANF2 UPP2-IT1 LINC02593 GNA13 LOC100422399 UHRF1 RPS12P5 QRSL1P2 ENSG00000279319 ENSG00000282960 ENSG00000236540 AL591684.1
AFF1 EEF1GP7 AC073912.1 C1QTNF9 ENSG00000279173 ENSG00000219314 ENSG00000226226 LINC00290 AC002465.1 FBXL3 ENSG00000235955 CMAHP TJAP1 UCP1 LOC100418768 MAGOH EXO5 VPS26BP1 MIR3122 RNU1-82P LINC00383 TRGC1 AC123912.4 MYBPC1 MIR5190
MIR369 NUDCD2 USP53 AKAP17A AC132872.2 SAP130 AC090617.2 UFD1 HMGN1P19 TMTC1 THRAP3P2 BNIP3P45 ENSG00000266946 LOC105375610 SAFB2 AC009039.1 AC087565.1 EIF3M ENSG00000280530 ENSG00000250599 ENSG00000236504 RNU6-1234P ENSG00000234017 RN7SKP105 BRD4
MSANTD2P1 RPL21P76 OLIG3 NOX5 ENSG00000196266 CFAP57 AC105345.1 ZC3HAV1 RN7SKP11 PTOV1P1 AL050402.1 ENSG00000204637 RPL21P27 CCN2 AC005224.2 LINC01140 ENSG00000213690 RPL23P8 ENSG00000254114 FNDC1 AC244034.2 ENSG00000229596 MAP3K3 SULT1C3 ENSG00000254342
SOX21 TRIM9 ENSG00000257199 SH3BGR PCDHA13 GRIN2B AC008982.2 ENSG00000244295 TNFRSF8 KRT8P36 RPS15P9 LMOD2 ENSG00000225358 MYH9-DT RNU1-149P TUBAP11 ENSG00000254584 MOAP1 ENSG00000205625 AFF4-DT FBXL19 RBP4 C8orf82 ENSG00000259703 AC093726.1
WDR74 AGPAT3 EVI2B RN7SL260P EEF1A1P4 ZER1 AC012055.1 SUGP1 OR4C16 AL359378.1 RPS3AP29 OGN MORN1 SP6 LRRC1-DT ENSG00000069712 JRKL LAP3P2 ZNF45 AC010967.2 ENSG00000240970 ZNF780A OPCML MIR1972-2 PODXL2
ENSG00000219758 AC092944.1 RN7SL760P GPER1 AL020994.3 ENSG00000232332 AC090826.2 GTF2IRD2P1 INKA1 CAMKK1 ENSG00000259242 ZNF503-AS1 ENSG00000103472 SH3TC2-DT AIRN RNU6-570P AP001625.1 TEX50 MIR8059 MIR6832 LINC02961 CYP2T1P CNTF TLN2-AS2 ENSG00000257037
EGOT ENSG00000108516 RALB AC138028.4 MORC4 ENSG00000226664 SNORA40C PPIB ENSG00000261727 KCNA2 PGBD1 VCX GSTA9P IGHVIII-67-2 MCPH1-DT ENSG00000239218 ALDH3B1 AC016257.1 EIF2B5 PPM1H AL359397.2 Z82243.1 FEN1 NFKBIL1 OR5BH1P
ENSG00000254512 ENSG00000279090 KRTAP12-2 ENSG00000227766 NIPAL1 ENSG00000278964 ENSG00000263887 RNU1-115P AC012564.1 NDFIP2 OR7A17 RPL21P137 AP005057.1 REM2 ENSG00000256206 LINC00924 CCDC50 SYS1 ENSG00000229239 DNAAF19 RNU6-219P GLRX2 ARPIN-AP3S2 AC079070.1 POFUT4
ENSG00000275227 MIR6874 NXPH1 ENSG00000232187 TPTE KRT18P49 HNRNPA0 USP46 TAB2 LINC02040 MIR1252 AC079315.1 LOC100419977 LINC00858 TLE3 ENSG00000242178 SMAD9 ENSG00000258278 GRM8 RBPMS HIPK2 LINC02053 ENSG00000121388 AL138689.1 ENSG00000237074
SLC6A14P3 LINC02271 FER1L6-AS1 ENSG00000250600 ISY1 ENSG00000233838 ACTG1P21 RN7SKP278 AL157396.1 ANKRD29 HOPX GLT1D1 IQCK MYL2 RNU6-271P INHA ENSG00000234042 KRT6C APOBEC3C CDK11A Z97205.1 ENSG00000256237 AC079305.3 AC138956.2 SNORA11F
ENSG00000258741 FLVCR1-DT ENSG00000254924 LGSN LOC100288001 MID2 AC090844.2 AC026471.4 ENSG00000254265 OXNAD1 ENSG00000255556 TVP23CP3 INKA2 CCNI2 RN7SKP24 PAPOLG GPR85 ENSG00000219582 MIR3921 AC005323.1 OR51B8P IFT80 TBC1D23 KIF13A TIGAR
ENSG00000241385 ENSG00000259550 LINC02440 ENSG00000269896 AL360181.2 RN7SKP258 RPL10 AL161757.5 SLC18B1 ENSG00000108958 UBE2E1 AC093879.2 LOC124900883 ENSG00000270352 LINC01915 ENSG00000280178 ST13P17 ENSG00000264697 CD160 ELOVL2-AS1 SRI-AS1 SPTBN5 AL133268.2 RPL18AP5 UBAC1
AC012560.1 AC093752.2 MBL3P ENSG00000255007 SDAD1P4 TRAV18 ENSG00000260109 SNORD114-18 ENSG00000213981 OR4U1P CCDST ENSG00000241965 ENSG00000213355 AL357314.1 RAD17 NSUN7 PRMT8 ENSG00000237329 MIR1305 ENSG00000254594 RPL36AP49 ENSG00000229207 ENSG00000211683 TOR2A ENSG00000218586
ENSG00000242244 ICAM3 MIR8075 RN7SL134P DBNL H2AC6 ENSG00000261317 HOXD3 ENSG00000244604 ALKBH6 ERCC2 LRRTM3 AL031008.1 ENSG00000226970 ENSG00000225755 AC005726.3 RNU6-726P ENSG00000224094 ENSG00000256108 FBRSL1 LOC105379224 COX6CP15 ACAT1 ENSG00000276678 VN1R34P
ENSG00000267629 AC021016.2 SLC25A31 MIR4740 LINC02074 RPS12P6 AL391497.1 PLXNC1 RPS4XP7 MIR6515 ENSG00000270492 AC005908.2 MTARC1 PHB1P4 COPS5 PSG8 UQCRC1 AC018861.2 MYH15 STK16 ENSG00000255059 AL137009.1 FAM13A SPHKAP ENSG00000231066
TMC6 INPP5A PPY ALPK3 ENSG00000217416 RNU6-746P SUPT20HL2 RPL38 ENSG00000270533 TRIM11 FBL AC096736.1 RNU6-904P MIR2113 ENSG00000237419 BNIP3P11 GVQW3 ENSG00000220515 ENSG00000248955 RN7SL547P LINC00323 PEX13 GRAP2 ENSG00000270202 MAFB
ENSG00000279989 STAG3L3 GNS CNNM2 ENSG00000278773 ARHGEF10L AC105219.2 SNORD115-27 RPLP0P10 MLN AL035658.1 RNU1-125P MIR496 IVD LOC124900375 ENSG00000218175 RNU6-572P ENSG00000257407 ENSG00000255508 VPS51P4 ENSG00000260674 SLC23A1 RNU6-201P RSC1A1 LRFN5
